Organism: Mus musculus
Source: Alliance of Genome Resources curated wild-type expression
Aspect: anatomical structure

Genes expressed here (1):
- Amhr2 (anti-Mullerian hormone type 2 receptor): (TS26, RNA in situ) PMID:31232694

Further genes annotated to more specific terms (292):
Cltrn, Pid1, Dnmt3a, Enc1, Rhoa, Col16a1, Hoxb13, Edf1, Ywhab, Rspo1, Axin2, Fbn2, Lix1l, Scnn1b, Apcdd1, Ddx47, Paics, Carhsp1, Mfap1b, Fktn, Dlx6os1, Zeb2, Plppr4, Pja1, Kpna2,
Trim35, Cpm, Smoc2, Ppp1r3c, Vcan, Kmt2c, Fzd1, Ddr2, Tjp2, Poldip2, Atp5mc1, Wnt4, Hs3st3b1, Apobec1, Tdg, Loxl1, Sema5a, Itga9, Ctxn3, Apobec2, Npy, Actc1, Gpm6b, Fam53a, Tmem255a,
Col19a1, Cep83, Lef1, Dlx5, Kcnk1, Xist, Gng2, Macrod2, Ntrk3, Dact1, Pcyox1, Nr2f2, Cdh11, Igfbp2, Sgcb, C4b, Iqgap2, Lamb1, Wif1, Hoxa10, Riok2, Sh3bgrl, Wnt5a, Gja1, Tmem147,
Nr3c1, 9230110F11Rik, Col14a1, Bacc1, Mlh1, Enpep, Rbms2, Mfap2, Lrrc40, Osr2, Pmaip1, Emilin1, Mafb, Csrp1, Prr5l, Ccdc182, Pgr, Mybpc1, Mpzl2, Col8a2, Crtap, Clp1, Nusap1, Isl1, Ddt,
Itih5, Psme3, Ano9, Smug1, Cxcl14, Mrps23, C1qtnf2, S1pr3, Tgfbi, Pitx2, Maf, Ano1, Hapln1, Cldn5, Tfap2b, Col13a1, Fbn1, Ptch1, Cnbp, C1qa, Klhl4, Cpb2, Ncbp2, Cd2ap, Mpeg1,
Myl9, Dsc3, Shox2, Cebpa, Col4a5, Nuf2, Itga4, Pcnt, Fyttd1, Gnb4, Fkbp5, Rbp1, Mynn, Serpinb3b, Btc, Msx2, Nebl, Gli1, 5830407P18Rik, Adam19, Mfge8, Gsdmc4, Olfml3, Arpc1b, Col5a2,
Mfap4, Psd2, Tgfb1i1, Wt1, Aard, P4ha1, Cyp4x1, Tspan12, Itgb7, Gli3, Ace2, Dzip1, Upk3a, Meg3, Mbd4, Gas6, Usf1, Rhbg, Nfib, Ptn, Dkk1, Ndufa11, Atp1b1, Gli2, Tet3,
Col9a1, Tet1, Col23a1, Slc3a1, Lrrn4, Kcnj8, Hdlbp, Fbxo30, Col6a1, Dnmt1, Adamts5, Tcf7, Acaa1b, Dlx6os3, Gria4, Mup11, Smc2, Dnm3os, Tshz3, Ptprz1, Adam24, Niban1, Irs4, Fus, Efna1,
Pdgfra, Vldlr, Lims1, Scel, Tgfbr1, Crygc, Anxa8, Msx1, Col6a3, Sparc, Aicda, Phlda2, Sostdc1, Mbtps1, Tcn2, Greb1, Dsg2, Ofd1, Smarca5, Cdh4, Ctnnb1, Unc5cl, Krt15, Ttr, 4933409K07Rik,
Arl1, Timm9, Dmd, Nid2, Aff3, Aldoa, Epha4, Synpo, Nfia, Kcnab1, Pms2, Prdm1, Spry2, Sox2, Sox7, Col17a1, Bnipl, Dnmt3b, Efr3a, Syt13, Slco4c1, Canx, Ung, Apobec3, Bambi,
Tgm5, Lmcd1, Rps9, Nphp1, Lgals1, Tmem100, Tet2, Gata2, Ints10, Igdcc3, Fgf15, Lama4, Gulp1, Rad23b, Ar, Snrnp70, Man1a2, Nr2f1os, Frzb, Limd2, Acp3, Ltbp1, Ccne2, Prickle2, Gata3,
Pepd, Lama1, Sox17, Ackr3, Reck, Kdm1a, Meis1, Cyp51, Zfp623, Chd2, Elovl6, Aldh1a2, Col3a1, Dbndd2, Sfrp2, Dnajc15, Farsb

Structure: female reproductive system mesenchyme
Identifier: EMAPA:35974
Parent terms: is a reproductive system mesenchyme; part of female reproductive system
Child terms with annotated genes: mesonephric mesenchyme of female (214); mesenchyme of nephric duct of female (29); mesenchyme of rest of paramesonephric duct of female (28); genital tubercle mesenchyme of female (58); mesenchyme of paramesonephric duct of female, mesonephric portion (2); mesenchyme of labial swelling (7); mesenchyme of female preputial swelling (24); mesenchyme of glans clitoris (1); mesenchyme of paramesonephric duct of female (21)
